negative regulation of DNA binding
Homo sapiens, Gene Ontology annotations

Any process that stops or reduces the frequency, rate or extent of DNA binding. DNA binding is any process in which a gene product interacts selectively with DNA (deoxyribonucleic acid).

Identifier: GO:0043392
Synonyms: down regulation of DNA binding; down-regulation of DNA binding; downregulation of DNA binding
Parent terms: is a negative regulation of binding; is a regulation of DNA binding
Child terms with annotated genes: negative regulation of transcription regulatory region DNA binding (2)
Aspect: biological process
Evidence codes: IDA direct assay; IMP mutant phenotype

Genes annotated directly (11):
- E2F1 (E2F transcription factor 1): involved in, IDA PMID:20176812
- HMGA2 (high mobility group AT-hook 2): involved in, IDA PMID:14645522; IMP (has input XRCC5; negatively regulates DNA end binding) PMID:19549901
- SUMO4 (small ubiquitin like modifier 4): involved in, IDA (has input TFAP2A) PMID:16236267
- ILRUN (inflammation and lipid regulator with UBA-like and NBR1-like domains): involved in, IDA PMID:29802199
- NFIB (nuclear factor I B): involved in, IDA PMID:9099724
- JUN (Jun proto-oncogene, AP-1 transcription factor subunit): involved in, IDA PMID:14645924
- RSF1 (remodeling and spacing factor 1): involved in, IDA PMID:12972596
- IFI16 (interferon gamma inducible protein 16): involved in, IDA PMID:22291595
- TFAP4 (transcription factor AP-4): involved in, IDA PMID:16540471; IDA PMID:7933101
- LEF1 (lymphoid enhancer binding factor 1): involved in, IDA PMID:18445004
- CPNE1 (copine 1): involved in, IDA (has input RELA) PMID:18212740

Further genes annotated to more specific terms (2):
SOX11 ZNF593
